Non homologous end joining
Rattus norvegicus, Wikipathways, Enrichment Map gene sets

Identifier: WP1277

Genes (4):
- Prkdc (protein kinase, DNA-activated, catalytic subunit)
- Rad50 (RAD50 double strand break repair protein)
- Xrcc4 (X-ray repair cross complementing 4)
- Xrcc6 (X-ray repair cross complementing 6)
